# chemical synaptic transmission

Organism: Bos taurus
Source: Gene Ontology annotations
Aspect: biological process
Evidence codes: IBA biological aspect of ancestor; IEA electronic annotation; ISA sequence alignment; ISS sequence or structural similarity

The vesicular release of classical neurotransmitter molecules from a presynapse, across a chemical synapse, the subsequent activation of neurotransmitter receptors at the postsynapse of a target cell (neuron, muscle, or secretory cell) and the effects of this activation on the postsynaptic membrane potential and ionic composition of the postsynaptic cytosol. This process encompasses both spontaneous and evoked release of neurotransmitter and all parts of synaptic vesicle exocytosis. Evoked transmission starts with the arrival of an action potential at the presynapse.

Genes annotated directly (7):
- ELFN2 (extracellular leucine rich repeat and fibronectin type III domain containing 2): involved in, IBA; IEA
- GLRB (glycine receptor beta): involved in, ISS; IEA
- KCNMA1 (potassium calcium-activated channel subfamily M alpha 1): involved in, ISA PMID:8973172
- HTR1B (5-hydroxytryptamine receptor 1B): involved in, IEA; IBA
- ELFN1 (extracellular leucine rich repeat and fibronectin type III domain containing 1): involved in, IBA; IEA
- HTR1D (5-hydroxytryptamine receptor 1D): involved in, IEA; IBA
- GJD2 (gap junction protein delta 2): involved in, ISS

Genes annotated directly: involved in, IEA (29):
A0AAF6YH10 CEP89 CHRNA7 CHRNA9 CHRNB1 DLG1 DLG2 DLG3 DLG4 DOC2A DOC2B GABRB2 GABRB3 GRIN2A GRIN2B GRM7 HTR4 HTR7 LOC112441549 PMCH PNOC RAPSN SPG11 SV2A SV2B
SV2C UNC13A UNC13B UNC13C

Genes annotated directly: involved in, IBA (22):
- CHRM2 (cholinergic receptor muscarinic 2)
- HTR6 (5-hydroxytryptamine receptor 6)
- HRH1 (histamine receptor H1)
- HTR1F (5-hydroxytryptamine receptor 1F)
- HTR2A (5-hydroxytryptamine receptor 2A)
- CACNB2 (calcium voltage-gated channel auxiliary subunit beta 2)
- HTR1E (5-hydroxytryptamine receptor 1E)
- CHRM1 (cholinergic receptor muscarinic 1)
- SLC18A3 (solute carrier family 18 member A3)
- HRH4 (histamine receptor H4)
- SYT10 (synaptotagmin 10)
- HTR5A (5-hydroxytryptamine receptor 5A)
- HRH3 (histamine receptor H3)
- HTR2B (5-hydroxytryptamine receptor 2B)
- CHRM5 (cholinergic receptor muscarinic 5)
- SNCG (synuclein gamma)
- HTR1A (5-hydroxytryptamine receptor 1A)
- SNCB (synuclein beta)
- TAAR8 (trace amine associated receptor 8)
- NLGN3 (neuroligin 3)
- SYT3 (synaptotagmin 3)
- HTR5B (5-hydroxytryptamine receptor 5B)

Further genes annotated to more specific terms (103):
CHRNE, CHRNB4, VAMP2, GRIA3, PPFIA3, GRIK4, SNAP47, GABRA5, GABRR3, GRIN3A, GABRA3, CHRNA4, DRD1, RIMS1, P2RX7, OTOF, SNAP29, SYT1, SYT8, STXBP2, GABRQ, CHRND, GLRA1, HAPLN4, GABRG1,
GRIA2, MPP2, STX1B, NPFF, PDZD11, STX19, SHISA6, GRIN3B, GABRA2, LIN7A, SLC17A7, CPLX2, NOTCH1, GLRA4, P2RX2, CHRNA2, CPLX4, SNAP25, CADPS2, RPH3AL, CHRNG, DRD3, CPLX3, CHRNA1, GABRP,
VPS54, GABRB1, DRD5, INSYN1, NAPB, NR3C1, NAPA, SYN3, SLC17A6, P2RX6, RIC3, NPAS4, ANXA9, GRID2, GRIN2D, CHRNA6, SNCA, LIN7C, SLC6A2, ADORA2A, GABRA4, DRD2, P2RX3, CADPS, SYN2,
CHRNA5, PVALB, GABRA6, GABRA1, GLRA3, SYN1, PDLIM4, CHRNA10, P2RX4, GABRR2, STAC3, RPH3A, LIN7B, EEA1, CHRNB2, ITGAE, P2RX1, CPLX1, LRRK2, CHRNB3, SLC6A5, GABRG2, TH, RAB3A, DRD4,
CHRNA3, STXBP1, GRIN2C

Identifier: GO:0007268
Parent terms: is a anterograde trans-synaptic signaling
Child terms with annotated genes: synaptic transmission, dopaminergic (9); neurotransmitter secretion (32); neuron-neuron synaptic transmission (2); synaptic transmission, cholinergic (18); neuromuscular synaptic transmission (12); synaptic transmission, glutamatergic (15); synaptic transmission, GABAergic (16); synaptic transmission, glycinergic (3); excitatory chemical synaptic transmission (3); inhibitory chemical synaptic transmission (1); chemical synaptic transmission, postsynaptic (39)
